GPX1 (Saccharomyces cerevisiae): relations recorded in curated interaction databases

GPX1 interacts with CCR4 (BioGRID) [PMID 29158339]; NAB2 (BioGRID) [PMID 19840948].